GO term: homocitrate synthase activity
Species: Candida albicans SC5314
Database: Gene Ontology annotations
Description: Catalysis of the reaction: 2-oxoglutarate + acetyl-CoA + H2O = CoA + H+ + homocitrate.
Identifier: GO:0004410
Parent terms: is a acyltransferase activity, acyl groups converted into alkyl on transfer
Aspect: molecular function
Evidence codes: IBA biological aspect of ancestor; IDA direct assay; IEA electronic annotation

Genes annotated directly (2):
- LYS21 (homocitrate synthase): enables, IDA PMID:26363118; IBA
- LYS22 (Lys22p): enables, IDA PMID:26363118; IEA; IBA
